Organism: Caenorhabditis elegans
Source: WormEnrichr library Phenotypes WormBase 2018
Set type: genes associated with a phenotype

Genes (17):
- bar-1 (Beta-catenin/armadillo-related protein 1)
- cwn-1 (Protein Wnt-1)
- egl-20 (Protein Wnt)
- hlh-2 (Helix-loop-helix protein hlh-2)
- lin-12 (lin-12/Notch intracellular domain)
- lin-25 (Protein lin-25)
- lin-3 (EGF-like domain-containing protein;Protein lin-3)
- lin-39 (Homeobox protein lin-39)
- lin-45 (Raf homolog serine/threonine-protein kinase)
- mdt-6 (Mediator of RNA polymerase II transcription subunit 6)
- mig-14 (Protein wntless homolog)
- mig-5 (Segment polarity protein dishevelled homolog mig-5)
- mom-5 (Protein mom-5)
- nath-10 (RNA cytidine acetyltransferase)
- nhr-25 (Nuclear hormone receptor family member nhr-25)
- npr-1 (Neuropeptide receptor npr-1)
- sur-2 (Mediator of RNA polymerase II transcription subunit 23)

Gene set: vulval cell induction reduced WBPhenotype:0000219
